Organism: Homo sapiens
Source: ChEA3 tissue library, other lower GI
Content: genes co-expressed with the factor in samples of this tissue

Co-expressed genes (300):
CTDSP2 ACIN1 PRRC2B KMT2D PHF12 ERGIC1 MAU2 STAT2 DIDO1 SEC24C CASC3 HDLBP ASXL1 PRPF8 MBTPS1 CALCOCO1 GCN1 KDM5C GANAB ANKRD52 ADD1 MAP4 ZNF592 EP400 SRRM2
MAST2 SIN3B COPA GPR107 LDB1 CTTN DDB1 ADAR LARP1 ATXN1L ZC3H7B SUPT6H CYFIP1 CHTF8 UBE2Z TRPC4AP EP300 ZDHHC5 USP22 SUN1 PLCG1 MTMR3 RAF1 QRICH1 COPG1
WASH5P BLTP2 MTA2 MTCL2 SRCAP PTPRS STAT5B AP2B1 INTS3 CNOT12 CHD3 ARHGEF7 CTNNA1 GOLGA3 TRAPPC10 HNRNPUL2-BSCL2 LENG8 ATXN2L HGSNAT NCSTN ARID1A KDM3B KHNYN SRPRA SPTAN1
NEK9 ARHGEF11 DDX42 SNRNP200 SLC35E2B SSH1 LAMB1 SEC16A DCAF8 HECTD4 NFE2L1 HNRNPL CELF1 GSE1 CMTR1 ZNF862 WDR6 GTPBP2 EIF4G1 HMGXB3 NPIPA1 SMG7 EEF2 RP11-958N24.1 ACLY
DLST ARHGEF17 FLII MAML1 MAP3K12 PTPRM GNB1 CREBBP TRRAP PAN2 H6PD CPSF7 GBF1 SNX33 TATDN2 FAM86MP SPARC CALR ZBTB40 KANSL3 MAVS CCAR2 PI4KA PRRC2A OR13E1P
DVL3 ISY1-RAB43 ZNF384 RAB5B PCNX3 NCOA5 SNX1 ATP2A2 BCL2L2 RPN2 ABL1 ABCC1 BTN2A1 TBC1D3P5 INPPL1 MTOR VEGFA ZMIZ1 EIF2AK1 COL4A2 TSC1 DENND4B SENP3 UBA1 TSPOAP1
HTT ACTG1 FYCO1 IKBKB BRD1 SNX19 WDR1 SYNGAP1 CICP3 SMARCD1 MYOF IST1 TBC1D9B UBN1 ADAM33 PBX2 PKD1P1 GOLGA2P3Y EXT2 IGF2R ARHGEF1 A2M SIN3A MAPK8IP3 DAB2IP
SPEN SETD5 SNRNP70 MADD NDST1 DDX23 DENND5A OSBP CDC42BPB NUP98 AKAP8L ANKFY1 SF3A1 USP19 CAMSAP1 PSAP MCM3AP POM121 TXNDC5 RBM33 RAI1 SIK3 IGF1R DAG1 NPLOC4
RUSF1 EVC POLG UBE2H CALML6 MYH9 LRIG1 XPO7 HERC2 PIGG BSDC1 HERC2P2 TRIO GABBR1 YEATS2 ATP8B2 TNS2 MATCAP1 UBR4 SMG5 SMAD3 AC138969.4 MSN ZNF512B TRANK1
SF1 TAOK2 ACACA ZDHHC7 ZXDC SUGP2 SH2B2 AGRN IP6K1 DNAH1 TPD52L2 CAD SLC39A7 SMCR8 GIT2 B4GALT1 ZNF646 DCAF5 AC009336.19 TRIM8 MLLT6 LAMC1 POLR1A UBE3C SEC31A
MAN2C1 SIK2 TSSK5P KSR1 ADPGK MPRIP NXF1 STK36 AREL1 CCNL2 TFDP1 TBC1D20 DIAPH1 COL6A1 ZNF740 TMEM43 MMP14 CHD8 RPL23AP42 SH3PXD2A MLXIP DDX39B DHX38 CAPN2 U2AF2
PKD1 PYGO2 ERC1 PTTG1IP ZNF609 BRPF3 MINK1 ARAP1 CDK9 BAZ2A RGP1 POFUT2 CTSB GTF2IP4 PHC1 COL1A2 TLR9 MAPK1 UBC SGPL1 CLSTN1 VCL UBAP1 TLN1 TMEM127

Transcription factor: KDM2A (lysine demethylase 2A)
